Organism: Danio rerio
Source: FishEnrichr library GO Biological Process 2018
Set type: genes annotated to a Gene Ontology biological process

Genes (53):
- apba2a (amyloid beta precursor protein binding family A member 2a)
- apba2b (amyloid beta precursor protein binding family A member 2b)
- cacna1aa (calcium voltage-gated channel subunit alpha1 Aa)
- cacna1ab (calcium voltage-gated channel subunit alpha1 Ab)
- cacna1ba (calcium voltage-gated channel subunit alpha1 Ba)
- cacna1bb (calcium voltage-gated channel subunit alpha1 Bb)
- chrna10a (cholinergic receptor, nicotinic, alpha 10a)
- chrna2a (cholinergic receptor nicotinic alpha 2a subunit)
- chrna2b (cholinergic receptor nicotinic alpha 2b subunit)
- chrnb3a (cholinergic receptor nicotinic beta 3 subunit a)
- chrnb3b (cholinergic receptor nicotinic beta 3 subunit b)
- chrnb5b (cholinergic receptor, nicotinic, beta 5b)
- dlg1a (discs large MAGUK scaffold protein 1a)
- dlg2 (discs large MAGUK scaffold protein 2)
- dlg3 (discs large MAGUK scaffold protein 3)
- dlg4b (discs large MAGUK scaffold protein 4b)
- drd4b (dopamine receptor D4b)
- gabra1 (gamma-aminobutyric acid type A receptor subunit alpha1)
- gabra3 (gamma-aminobutyric acid type A receptor subunit alpha3)
- gabra4 (gamma-aminobutyric acid type A receptor subunit alpha4)
- gabra5 (gamma-aminobutyric acid type A receptor subunit alpha5)
- gabra6a (gamma-aminobutyric acid type A receptor subunit alpha6a)
- gabra6b (gamma-aminobutyric acid type A receptor subunit alpha6b)
- gabrr2a (gamma-aminobutyric acid type A receptor subunit rho2a)
- gabrr2b (gamma-aminobutyric acid type A receptor subunit rho2b)
- gabrr3a (gamma-aminobutyric acid type A receptor subunit rho3a)
- glra4a (glycine receptor, alpha 4a)
- glra4b (glycine receptor, alpha 4b)
- htr1aa (5-hydroxytryptamine receptor 1A a)
- htr1ab (5-hydroxytryptamine receptor 1A b)
- htr5aa (5-hydroxytryptamine receptor 5Aa)
- htr5ab (5-hydroxytryptamine receptor 5Ab)
- htr7a (5-hydroxytryptamine receptor 7a)
- htr7b (5-hydroxytryptamine (serotonin) receptor 7b)
- htr7c (5-hydroxytryptamine (serotonin) receptor 7c)
- kcnq3 (potassium voltage-gated channel subfamily Q member 3)
- LOC101882451 (neuronal acetylcholine receptor subunit alpha-7)
- or90j1 (odorant receptor, family 90, subfamily J, member 1)
- scrib (scribble planar cell polarity protein)
- si:cabz01102082
- si:ch211-256e16
- si:ch73-151m17
- si:dkey-247m21
- slc12a4 (solute carrier family 12 member 4)
- slc12a5b (solute carrier family 12 member 5b)
- slc17a6b (solute carrier family 17 member 6b)
- slc18a3a (solute carrier family 18 member 3a)
- slc18a3b (solute carrier family 18 member 3b)
- synj1 (synaptojanin 1)
- taar10 (trace amine-associated receptor 10)
- taar20b1 (trace amine associated receptor 20b1)
- taar20j (trace amine associated receptor 20j)
- tsen54 (TSEN54 tRNA splicing endonuclease subunit)

Set: pgk1
